Organism: Homo sapiens
Source: Harmonizome dataset Klijn et al., Nat. Biotechnol., 2015 Cell Line Gene Expression Profiles
Set type: cell line
Association: gene-cell line associations by differential expression of gene across cell lines
Measurement: gene expression by RNA-seq

High expression (891):
IFT52, ZDHHC6, CCDC174, REEP3, RALGAPB, CAPN7, CIDEC, SRSF6, JMJD1C, LOC100129550, CAND2, RAF1, AP2A2, NRBF2, IL17RE, MYBL2, TAMM41, NR2F2, SLC49A4, FOXO4, TMEM43, GAPVD1, RPRD1B, TTI1, VHL,
ZNF362, TATDN2, SETD5, VTI1A, CDK1, THUMPD3-AS1, S100A10, FANCD2, PLD3, BRPF1, EIF3A, CHD6, ANXA9, ARPC4, COQ8B, SLC15A2, SMPDL3A, JAGN1, ENKUR, EVI5, ARID5B, MTMR14, THUMPD3, FAM204A, MKRN2,
RPL32, XPC, PLAGL2, ASXL1, RAB5A, OAT, ATG7, ARPC4-TTLL3, LSM3, CCDC6, ADO, AMOT, GPATCH1, ITPKC, RPUSD3, SGK2, CACUL1, CIDECP1, NF1, KPNA1, SEC13, NAALAD2, SHTN1, ZER1, YWHAB,
SUPT6H, EMILIN3, PRPF40A, SLC35F5, NYNRIN, TGFBR3, HACL1, TMEM117, TIAL1, RBSN, RABGAP1, CCDC186, SCAP, BRK1, RFXANK, SLC2A8, TSEN2, TADA3, IFT70B, ZNF226, NUP98, MORN3, EIF4G2, UPF1, RASL11A,
ZNF772, TM7SF2, CYP1A1, TPM3P9, PLEKHG6, JMJD1C-AS1, SAE1, VIPAS39, OGG1, ZNF765, ARID3A, LMO4, ARHGAP21, VGLL4, HAP1, PRRT3, ZNF641, SLC7A7, UPK2, UBC, USP47, NUAK1, ZNF134, TNNC1, EMC3,
COPB1, ZNF761, APPL2, KIAA0319L, MARCKS, ZNF649, BCAM, IFT70A, SLC46A1, MAU2, IQSEC1, AP2A1, SLC2A3, TEAD3, LSM14A, LOC148413, CLTA, FGD5-AS1, FBXL20, FTL, CRELD1, GPAM, ADGRG6, PRKCZ, GOLIM4,
PLCG1, IPMK, PTOV1, FLVCR2, C11orf58, SNX4, DBP, CCDC97, FBXO17, DUSP14, TOP1, ZNF264, DYRK1B, LAMA2, ERGIC3, NRXN2, SERTAD3, CERS1, SERINC3, SLC29A3, AGL, HIC2, POFUT1, CHKA, ANK3,
CYP3A7, SELENOP, FAM222B, RNFT1, INTS11, ZNF112, UBA2, USF3, ACSBG1, SUCO, CMYA5, BNIPL, CCDC152, DHDH, PIK3R1, BRD8, TM9SF4, ARL15, AKAP9, UNC119, ACVR1B, NDUFA13, TMEM40, TRPC4AP, ZNF675,
CGN, RBM4, PRDM11, DOLK, TMEM106B, SEMA3A, SP6, ZNF567, SNHG11, VWA1, OSER1-DT, GABARAPL1, SEC23IP, SNX2, ANKHD1, SYNE4, PEPD, CILP2, BLOC1S3, LOC148709, LINC00667, DOK4, BCAT2, ABCG2, DPH3,
MED29, RAB5B, TAOK1, SLC39A5, NR2C2AP, TMEM185A, TULP4, RHOU, GSTP1, ME1, TSEN34, RDX, SLC16A4, CALM3, MAOA, THAP8, TBL1X, ACTR3, MBNL3, ACTR5, TFAM, GRIP2, MERTK, ATE1, SUPT5H,
KRAS, RHOBTB1, ADAMTSL4, BCL9, CPNE1, ZNF552, LMBRD1, ANKHD1-EIF4EBP3, FLOT2, SERPINE3, TMEM266, ZNF211, BTD, CDHR5, FBXO2, ATP6V1A, HDAC11, THNSL1, AAR2, SYNRG, SYDE2, ZNF507, PAF1, SPATA31H1, PUSL1,
ZNF227, CHCHD4, NDUFA3, PPP1R26-AS1, KDM5B, BLTP2, TINCR, ZBTB34, ID1, ZNF526, GAB2, JPH3, FRRS1, TET3, CTSV, GDF1, ENC1, PLEKHA1, PHLDB3, GLYCTK, WDR11, LRIG2, ACSF2, CEBPA, PPM1H,
KIAA1217, MYLK3, SMARCA1, ANKRD27, TCF7L1, EDC3, ASIP, AKT2, TMEM141, PRSS8, TLCD1, PLEKHG2, HBP1, RESF1, AGO3, PDZD8, AEBP2, UBE3B, EHMT1, MYCL, CEP350, VPS35, SC5D, ZNF304, ZBTB5,
ERCC6, GPLD1, TTPAL, VTN, TMEM260, TMEM254-AS1, UST, DNMT3B, SEC23A, TPR, AQP11, CENPP, UGP2, SGO1, SLC41A3, ZNF784, UBE2D1, EAF1, FNIP1, GP6, CCNE1, SLC26A2, ACHE, ZNF845, GOLGA1,
GOLGB1, SNHG17, HACD2, GREB1L, KAT14, FNBP1L, CA11, APOE, ZNF146, FUBP3, ASH1L, ERF, TCF7L2, PPP2R1A, FMR1, PSMD8, SIRT2, NKPD1, ARHGAP35, PSMC4, MYORG, COIL, FUZ, GRAMD2A, RNF38,
PROSER3, PDRG1, OSBPL1A, NPC2, L3MBTL1, CDK12, ZNF416, RPAP2, KDM3B, MIR1825, FABP3, KLB, GLTPD2, SLC39A10, FAM168A, ACACA, FAM217B, ABCC6, PIK3C2A, EGLN2, SSU72, GALNS, CTR9, ZNF91, FGFR3,
COMMD7, ISYNA1, TOMM34, RXRA, KCTD21, TACC2, H2BC5, DHX8, PIK3R2, ZFP36L2, OLFM2, CROT, LPIN3, GTF3C4, EID2, SNX14, CDIN1, PNRC1, DICER1, COX6B1, LMTK3, TMEM79, AGO1, OSBPL11, FAM135A,
PPP1R3B, SBF2, CUX1, RBM14-RBM4, SIX5, ZNF566, TCAF1, KCNJ13, UBAP2L, MRPL20, METTL6, DIPK2A, PRSS36, SYMPK, RPSA2, CISD1, CNOT3, PHEX, MAP1LC3A, MXRA8, PRR19, ANAPC7, SPARCL1, TSC1, MGAT3,
FRAS1, ABCA12, RBM39, TBC1D5, SLC39A14, ATG2A, ARHGAP23, ZNF207, ENO4, HERPUD2, PKN2, KLC3, PRRC2B, CTNNBL1, EEA1, SPIN4, ABHD15, SEMA3C, SARM1, UBB, KMT2B, TRAFD1, MBTPS1, CAMSAP3, ZNF28,
PP2D1, ZNG1B, SIN3A, BORCS8, PAFAH1B3, SUOX, ZNF350, PLEKHA4, TRIM62, EDEM2, ZNF324, HSPBAP1, FAM169A, SLC17A5, RPS3, CHID1, ZNF776, PDGFC, ROMO1, BRD3OS, ZNF260, ZNF419, FAM151A, SUSD2, GSTM3,
ZNF805, REXO4, MED13L, SIK3, DSP, FRMD4B, SLC35E2A, MORN1, NUP214, ZNF446, LY6E, TSPAN6, ZRANB1, PHF12, RAB4B-EGLN2, OTX1, CHD8, GNPDA1, LOC100128361, OPA3, SPSB1, M1AP, SFPQ, MOCS3, CFAP57,
SKI, RETREG3, ZNF773, GPR107, ADAP2, B3GALT6, GID8, TBC1D17, CPTP, ZNF681, MARVELD3, KANSL2, DDX49, NUFIP2, VANGL2, ZMYM4, SERTAD1, ATP6V1B1, CDK13, NCOA6, CDC23, DENND1A, LGR4, DEDD2, ZSWIM9,
SCD5, TXNRD3, TESK2, PSENEN, PEG10, DENND10, ZBED5, HMGN3, STK4-DT, MED22, ACKR2, OSER1, C19orf47, BLMH, PPP1R21, UNG, WTIP, GSK3B, KCTD21-AS1, SRGAP3, S100A11, BRSK2, LRFN1, FKRP, C1QTNF6,
ZNF543, LBH, H2AC6, PPIC, GRAMD1C, MOB2, STK4, PCED1B, MFAP3L, DDI2, TOGARAM1, SNORA7A, ERCC2, CCDC183, ZNF444, DNAH3, URI1, C1orf21, GGNBP2, EIF3K, ZNF234, ZNF607, GARRE1, SOAT2, TMEM161A,
PCYOX1, ITPRID2, PGAP3, ERV3-1, SLC6A6, BCORL1, CNNM2, POLR3B, VPS54, WDR88, ABCD3, GLDC, TSPYL1, GEMIN7, NFKBIZ, NSG1, RIF1, MTOR, SARS2, EXOC6B, SLC35B3, RAB11FIP2, KDELR1, SPAG5-AS1, RAD18,
DCBLD1, SMG9, PDK2, RHOBTB2, TUT4, GLUD2, HIPK3, TIMM10B, EFNA1, MED25, IGF2BP1, ZNF780A, POLR2C, ADCY10, CCDC183-AS1, ZNF473, ACOX1, NUCB1, RGS9BP, CAB39L, SFMBT1, SLC2A1, BAMBI, C19orf12, SPTAN1,
SCAF8, FRG1BP, MIR4709, REST, ANKRD6, PLEKHF2, SDF2, LOC100506469, ZMYM1, SRC, PDZK1, HDAC1, ABCA11P, COBLL1, CBFA2T2, MYO6, C6orf120, ANKRD65, SPPL3, SKIL, NOSIP, RHOT1, KITLG, TBX10, MOV10,
DDB1, ADAMTSL5, CRPPA, DLGAP4, MYH14, NHSL3, MTHFR, PHLPP2, RARS2, PAK4, ZNF587, ATXN7L3B, ZNF461, KMT5B, KDM2A, CNOT11, CRTC1, SMAP1, PAK1, FANCD2OS, S100A13, DMKN, PSEN1, ALG10B, SHROOM2,
CDC42BPG, KCNMB4, STON2, IRF2BP1, SAMD4B, RALGDS, SMARCC2, NAPA-AS1, PGAP2, RYR1, TRIM45, ITCH, BEX3, PERP, CDK9, NR1D2, PDGFA, CERS4, KNDC1, HSPA4, POMT1, DAG1, ZNF571-AS1, SEMA4G, SLC7A8,
MICAL2, ZNF766, CHMP1B, TBC1D13, MED28, PLBD2, NSMCE4A, IVNS1ABP, SLC23A1, ZNF468, ZNF497, EMC3-AS1, CDC34, ARMC6, UBE4B, GPR179, POLR2I, TMC6, PRMT1, ZSCAN5A, RPS5, SENP6, ARFIP2, ZFYVE9, YIF1A,
WASHC4, STX5, NAPA, SLC25A42, ZNF224, TGM1, FIZ1, ZNF614, AIG1, SPTLC1, LENG1, BBS2, ZBTB45, AGO4, AGRN, NCOA5, VPS33A, PNKP, TBC1D32, MYO7A, BORCS8-MEF2B, FBXO8, HNF1A, SUGP1, ERBB2,
UBAP2, PRKAB2, BAIAP2-DT, DDX31, ZNF865, YPEL5, LOC100129534, ZNF432, PYGO2, MTA3, ZNF565, ZNF613, PIP4K2B, DHX35, DNAPTP3, YAP1, AURKAIP1, ZSCAN22, RPS6KB2, MFAP2, MAPK14, ALDH16A1, NFAT5, UBTD2, REPS1,
SLC36A1, ABRAXAS2, KATNIP, ALDH5A1, NORAD, PBXIP1, DMAC2, CTSF, ZNF180, MED12L, RBM23, PAPOLG, LDAF1, PCNX3, BOC, ZNF155, LOC100379224, ZNF45, ETV3, FGD5, DTX4, ZNF740, GPRASP3, CCDC106, CABYR,
ANAPC1, TMEM147, SHKBP1, ARNT, SLC18A2, DOLPP1, TBC1D2B, OSR2, QARS, BBS1, PRDM1, ZNF644, DLK2, TLCD2, CEP192, LOC100653137, NHLRC2, PTOV1-AS1, NDRG2, CDH23, KHNYN, COPE, ARL2-SNX15, MIR2110, POLR2A,
IGDCC4, BKGD, TOR1AIP2, MED13, VPS41, RTL10, TRIM28, GOSR1, BRMS1L, ATP2A2, CHMP2A, RNF214, MED23, PRDM4, SLC10A5, ARF3, BCL2L12, ARHGEF11, TMEM41B, TRPM4, ZNF574, ZNF548, PBX1, ARAP1, ZC3H4,
THOC2, RTKN2, PTPRU, BRAP, ARID3B, AKAP8L, OLFML2A, ZNF875, SPINT2, MATR3, MAPK8, RBM12, PARD3B, PPP5C, RSF1, GAN

Low expression (690):
DNAJC9-AS1, CUEDC2, SNORD18A, TATDN3, SNORD46, SLC9B1, CISD2, ZFYVE27, SNORA48, ORMDL1, SPIN2B, TMX1, FBXL15, NTAQ1, PIGF, UBA5, AMER1, UQCRBP1, KLRA1P, SNORA13, CFP, ZNF674-AS1, UQCC4, PUDP, FGF7P3,
MRPL3, SNORA29, TIMM21, INTS12, GLRX2, EIF2D, NEU1, KATNBL1, LOC554249, CDK5RAP3, FAHD2A, NCAPG2, SNHG19, SNORA63, VDAC2, TZMP1, SNORD45B, LOC391322, ERCC8, SRP9, PRMT9, SMIM15, FRS3, SNORA67, LRP8,
SERINC4, SNORD58B, RBCK1, CZIB, RAP1GDS1, UBAP1L, EXOSC1, SNORA1, PMS1, NDUFAF2, EIF4E, MUSTN1, C5orf34, SNORD10, SNORD45C, GSDMA, RBFA, DNAJC19, SNORD26, TIFA, NOL6, RWDD4, CAAP1, PAM16, PGAM1,
IER3IP1, H2AZ1, SNORD102, STS, TKTL1, NAA80, TMEM140, ITGA10, SNORD38A, DYNLT4, RPL17-C18orf32, MIR3620, IFT74, ZDHHC16, SNORA6, KIF4B, TMPRSS5, SLFNL1-AS1, CXorf38, NFATC2IP, GNRH2, SNORD25, TPK1, NDUFB2-AS1, SNORA70,
SNORD45A, UBXN11, SNORA40, ZBED11, ACYP1, APOO, HAUS1, SNORA81, GPSM3, IKBKG, DIMT1, CHADL, PSMC3IP, TRIM8, SNORA18, BOLA2, ZNF407-AS1, MIR922, BPGM, MAPKAPK2, TAFAZZIN, PPA1, H3-3A, SNORA24, UCN,
PSMG4, SNORD18C, PLEKHA3, ACTR1A, AIDA, LAMTOR3, VEGFA, STX10, TMEM107, POTEJ, CDCP2, MTCP1, ALDH1B1, SNORA5C, TRMT10A, LOC100506548, SNAPC5, CINP, MT-TS1, ZFP30, TM2D1, SCARNA10, JAK3, MIR4453, SRP14-DT,
ENTPD6, REC8, DHFR, GTF2H2, HAUS6, LOC100505771, MIR1248, PSMD6-AS2, RABGGTB, COX20, MIR1279, GTF2A2, H3-5, PLAA, HNRNPU, ARK2N, RGMB-AS1, GTF2H2C_2, RAD1, LCTL, ZNF782, STK16, TMUB1, MT-TD, TRNT1,
NDUFB2, TMEM161B, SNORD118, CENPK, MICOS10, FBXO48, PYCR2, PPIL3, SNORD83B, SNHG9, ANAPC10, RRP12, BOLA2B, UBE2D3, ACAD11, APEX2, TXNL1, TIPIN, LOC493754, KATNBL1P6, TREX1, MFSD2A, ZFYVE19, ATPSCKMT, MIR573,
MTREX, ZNF800, ATP6V0B, NAA20, PEX26, RPL17, OCIAD2, SRD5A1, SNHG4, LRRC37A6P, MTFP1, YRDC, TNFRSF18, CD274, POTEI, ATP9B, SNORD75, MIR1204, IFT25, SNHG21, LOC100630918, NUDT13, TMA7, SNORA16A, PLK3,
TVP23A, GPBP1, WDR76, SNORD88C, EME1, TAF1A, CCDC171, SLC25A28, SNORA27, HYAL1, DTL, HEMK2, OPN1SW, SNORD51, RASSF3, SLC7A1, MTHFD2L, FBXO28, BCS1L, SNORA20, MZT2B, TLNRD1, SNHG3, MBD4, ZNF367,
AGBL3, AVEN, RHEB, SNORA9, LOC100293704, TYW5, INE1, TMX3, SMARCA2, EIF1AX, TIMM17A, CIMIP2B, FTSJ1, FLJ42351, CEP20, DBIL5P, IPO11, LRRC20, APOM, THAP7-AS1, LOC100289092, KYAT1, ARHGAP19-SLIT1, METAP1, SNORD1C,
SCRN2, GET1, NPHP3-ACAD11, LOC401127, DUT, SMA4, CYREN, SNORA41, PKMYT1, TBXAS1, SNORD22, INCA1, ITGB3BP, BRICD5, BYSL, TMEM267, RAB27A, ZBTB18, DGCR11, TIPARP-AS1, CABP7, CHCHD3, C18orf54, LOC100507316, CACNA1A,
TARS1, LOC100506458, THAP7, CNDP2, FAM174A, SNORA8, DNAJB7, ICAM3, PHB2, NIPA2, C18orf32, NPIPB5, SNORD56, NOL12, PLGRKT, SNORD83A, SNORD16, PTGR3, PIGA, NUDT16, GUK1, AKT1, SETD9, LOC256880, SNORD12,
MRPL36, PVT1, ATP6V1G2, NUP50-DT, SNORD59B, VPS16, LINC-PINT, LOC100506674, POLR3G, EXOC3-AS1, KRABD4, TSHZ1, NSUN3, DNAJC13, TMEM184C, KCNAB3, TRAK2, BRIX1, PSTPIP1, ZWILCH, OSGEPL1, RNASEH1-DT, RPL10, NSUN2, UQCRQ,
STK39, CDADC1, SMAP2, ADAT2, HPCAL1, LOC100506562, ESYT2, KIAA1328, HAUS7, GPKOW, EIF4EBP1, EDEM1, EFCAB5, EFCAB10, DUS1L, PIN4P1, MRPS18C, CRLS1, PPP3CA-DT, CMC4, PEX39, MAGOHB, GABPB1-IT1, MIRLET7D, ZEB1-AS1,
MBD1, KCNIP4, CDC25B, PDXP, ANAPC15, LRP2BP, FAM133B, DAP, MRAP, AGAP5, EBLN2, NQO1, VARS1, KIRREL3, SKA1, FMC1, BFSP2, RNF138, DNAJB14, SNORD37, PAQR4, TANK, CREBL2, C1orf122, SNORD12B,
SNORD55, METTL3, STRIP2, CAPN10, C2orf69, NDUFB3, POLR1HASP, COMTD1, LOC100288162, MKLN1-AS, ELK1, ZC3HAV1, SNORA3B, GANC, RPL18A, UXT-AS1, SMYD3, SNORD20, SNORD30, ITPRIP, MYLK2, SEC11C, TIGD1, SNORD50B, UBE2J1,
QTGAL, MIER3, SNORA5A, STRA13, LOC100289098, SATL1, TEDC2, CCDC24, MECR, ZNF593, PRPS1, CENPH, LRP5L, NANP, PLCD4, CYP27B1, SNORD52, MIR4707, HSPA13, PRICKLE4, VAMP1, SETD4, SNORD28, MAPK11, TFB1M,
DHX29, C18ORF21, PPP1R35, MRPS30, MIR1304, POLA1, MIR5047, LETM2, SNORA26, LINC01311, SNORA75, CFAP119, SNORD38B, ZNF674, GLIDR, MIR621, LOC100506486, SNORA61, ZMAT5, SNORD58A, ALG1, ADH5, MTND2P28, DEPDC4, MIR4658,
HSP90AB3P, ENTPD3-AS1, SNORA3A, NDUFA7, COQ3, SHPK, ATP5IF1, PARP3, PRR7-AS1, SNORD58C, MMS19, LY6G5B, ZNF438, CBX7, MIRLET7BHG, PTPRN, SNHG10, SEC61B, NARS1, SNORA72, AFG2B, ANKRD37, PPP1R7, ARHGAP19, TOMM6,
ZNF213-AS1, LOC100289230, LOC100506639, RNF4, LAT, GIN1, TSPO, TMEM161B-DT, EFHC1, SNORD19, PTPDC1, NR1D1, NAPB, DIS3L2, NDUFAF1, ATP23, MANF, SMG1P7, PARP16, KIF9, RUMY1, LRRCC1, ARL3, GUSBP15, NLRC4,
SLX9, TRMT2A, PIF1, SNORD27, DTWD1, MTRF1L, EIF2S1, SNORD18B, PTCD2, TRABD, SNORD5, LOC652276, LINC00467, MICOS10-NBL1, SNORA32, ATG4C, VCF2, KCTD3, SNORD14C, SMS, SNORD19B, SEC31B, OLMALINC, GNPTG, WDR4,
C16orf95, URB1-DT, CA5BP1, RINT1, TSLIG1, EEFSEC, PHF7, MTRF1, MED10, BRD9, POLH, RMI1, NCBP2AS2, MIR4737, PGK1, LAGE3P1, LOC155060, COPS8, MIR1307, FASTKD3, RAD17, SUV39H1, SMAD2, LTK, RGMB,
DGCR6L, CDPF1, SNORA62, PFDN2, SNORA33, SMIM19, MIR4435-2HG, CHAF1B, CDKN2C, CLN6, PIGL, SNORD80, MIS18A, IFI27L1, DNAJC17, ANGEL2, NLRP9, SRR, MND1, SNAPC3, LOC100506473, LOC100130428, BMERB1, MKNK1-AS1, TXNL4A,
HYI, LSMEM2, RRP15, RRM2, NR4A2, EFCAB12, SLC9A5, BCYRN1, RPL22L1, NDUFAF8, DYNLT2, RUVBL1, JAK2, RELT, HSP90AA4P, SMIM26, MRPL58, LRRC39, NFKB2, UTP11, DCST1, IFRD2, ARMH1, GHITM, TAS2R14,
RAD54L, LOC100335030, OIP5-AS1, NXT1, LOC150776, TBC1D24, CLDN20, EPRS1, IDNK, ATF4, SCARNA22, MALT1, EEF2KMT, ACAD9, NFYC-AS1, LRRN4CL, MIR1306, TEX22, THAP9-AS1, FAM120A, DPY19L1, B3GAT3, SLC19A1, TRAPPC12, NAA10,
SMIM29, INE2, SNORD69, B4GALT2, METAP1D, BCL2L15, DUSP28, NOTCH4, SFXN2, ISCA1, EMC6, FAM227B, MIR3653, NVL, PLP2, SLC25A14, E2F1, SRPRB, TSSK3, SNORD33, CEMP1, SLC66A2, PTAR1, SNORD29, TRIM4,
PSMC1, UPRT, UBE2T, ZEB1, RTTN, SNORA51, FLACC1, PDE6D, IKBKB, OGFOD2, PASK, RRP1, AMDHD2, C10orf143, POLR3K

Gene set: RERF-GC-1B
cell line derived from stomach (Cancer Cell Line Encyclopedia)
